microRNA set: ZNF511
Species: Homo sapiens
Database: miEAA, NPInter mature

microRNAs (3):
hsa-miR-100-5p, hsa-miR-296-3p, hsa-miR-505-3p
